Organism: Homo sapiens
Source: Rat Genome Database disease ontology annotations
Evidence codes: IAGP association of genotype and phenotype

Genes annotated directly (1):
- TNFRSF13C (TNF receptor superfamily member 13C): IAGP from ClinVar; IAGP from OMIM; IAGP from ClinVar PMID:17576681; 3 more

Disease: common variable immunodeficiency 4
A common variable immunodeficiency that has material basis in homozygous mutation in the BAFFR gene (TNFRSF13C), which encodes the B-cell activating factor receptor, on chromosome 22q13.
Identifier: DOID:0081147
Synonyms: ANTIBODY DEFICIENCY DUE TO BAFFR DEFECT; CVID4
Parent terms: is a autosomal recessive disease; is a common variable immunodeficiency
